Obstructive Ureterocele
Homo sapiens, Enrichr library DisGeNET

Set type: genes associated with a disease
Resource: https://www.disgenet.org

Genes (15):
ACTA2 AGT AGTR2 BMP2 GNE LRPPRC MIR21 MMP14 NPPA NPPB NPR2 PARP3 PGR-AS1 SLC39A1 TLR4
